Organism: Homo sapiens
Source: Harmonizome dataset GO Cellular Component Annotations 2023
Set type: cellular component
Association: gene-cellular component associations from curated gene annotations
Measurement: association by literature curation

Genes (134):
ARHGAP44, SLC8A2, SYT11, ADGRA1, RPS3, RPL30, CTNND2, GRIN1, SCRIB, NSMF, SIGMAR1, NLGN1, PICK1, SRCIN1, RTN1, MAPK8IP2, RHEBP1, NTRK2, RNF112, DTNB, RTN4, CACNG8, RTN3, CDK5R1, SLC4A8,
DLG5, PPP1R9B, SHISA8, SHISA9, ARHGEF9, FYN, PDLIM5, RPL8, RPLP0, SYNDIG1, INSYN2A, DNM3, HOMER2, USP8, CACNG5, HIP1R, DNAJC6, NOS1, KCND2, SRGAP3, RPS14, ADD2, LZTS3, RPL12, KALRN,
NLGN4X, SHISA7, RGS14, LRRC7, RPS25, GRIN2A, MAGI2, KCND1, HOMER3, RPL7, GRM7, IQSEC3, CACNA1C, ZDHHC2, FABP5, NSF, GPHN, CNIH4, RPL38, STRN, DLG4, SEMA4C, FXR1, DTNBP1, USP50,
FOXM1, ABI3, SAMD14, GAP43, P2RY1, SLC8A1, NETO2, SHISA6, RPS27, SHANK3, CRIPT, SHANK2, CHRNA3, RPS18, AKAP5, CDK5, SLC8A3, DISC1, FXR2, ADD1, NEURL1, ADGRL1, ADGRB1, SLC1A1, INSYN1,
DLG2, NLGN4Y, RPS19, FMR1, INPP4A, RPL14, NLGN3, INSYN2B, PTK2B, PRNP, S100G, ADCY8, KCND3, SIPA1L1, TSC2, CPEB4, ARHGAP32, RPS13, ARFGEF2, SPOCK1, NETO1, TMEM108, SH2D5, CDH2, MTMR2,
GPER1, GRIA2, PPP1R9A, ADD3, SHANK1, LRP4, HOMER1, GRIA1, GRIN2B

Gene set: asymmetric synapse
A type of synapse occurring between an axon and a dendritic spine or dendritic shaft. Asymmetric synapses, the most abundant synapse type in the central nervous system, involve axons that contain predominantly spherical vesicles and contain a thickened postsynaptic density. (Gene Ontology, GO_0032279)
Link: http://amigo.geneontology.org/amigo/term/GO:0032279
